response to dsRNA
Mus musculus, miEAA, miRPathDB GO Biological process mature

microRNAs (3):
- mmu-miR-1a-3p
- mmu-miR-206-3p
- mmu-miR-222-3p
